Organism: Homo sapiens
Source: Orphanet rare diseases and associated genes

Associated genes (1):
- SYNGAP1 (synaptic Ras GTPase activating protein 1): disease-causing germline mutation(s), PMID:30541864

Disease: SYNGAP1-related developmental and epileptic encephalopathy
A rare genetic developmental and epileptic encephalopathy (DEE) characterized by developmental delay, generalized epilepsy consisting of eyelid myoclonia with absences and myoclonic-atonic seizures, intellectual disability and autism spectrum disorder (ASD).
Identifier: ORPHA:544254
Parent terms: is a Neonatal/infantile-onset epilepsy syndrome; is a Rare syndromic intellectual disability without multiple congenital anomalies/dysmorphic syndrome
